GOBP_NEGATIVE_REGULATION_OF_CELLULAR_SENESCENCE
Homo sapiens, MSigDB 2026.2.Hs, GO biological process

negative regulation of cellular senescence

Exact source: GO:2000773

Members (23):
SIRT1, TERF2, MIR17, TP63, PLK2, MIR590, FZR1, ZKSCAN3, SLC6A6, WNT1, RBL1, FBXO5, CDK6, TBX2, PTEN, AKT3, TERT, YBX1, MIF, HMGA2, TWIST1, SIRT6, MIR543
